PMC9538974-JCB 202111137 TableS3.xlsx-AD16 EX527 Up Genes GO BP-Unnamed 44
Homo sapiens, Enrichr library Rummagene signatures

Study: PMC9538974
Set type: gene sets mined from supplementary tables of open-access papers
Resource: https://rummagene.com/

Labelled up (19):
- ABHD2 (abhydrolase domain containing 2, acylglycerol lipase)
- ARID1B (AT-rich interaction domain 1B)
- ATP6V1B2 (ATPase H+ transporting V1 subunit B2)
- BMPER (BMP binding endothelial regulator)
- BMPR1A (bone morphogenetic protein receptor type 1A)
- DLC1 (DLC1 Rho GTPase activating protein)
- INHBA (inhibin subunit beta A)
- INHBB (inhibin subunit beta B)
- INSR (insulin receptor)
- IRS1 (insulin receptor substrate 1)
- KIDINS220 (kinase D interacting substrate 220)
- LAMA1 (laminin subunit alpha 1)
- LPIN3 (lipin 3)
- MINK1 (misshapen like kinase 1)
- NCOR2 (nuclear receptor corepressor 2)
- NEDD4 (NEDD4 E3 ubiquitin protein ligase)
- SOCS5 (suppressor of cytokine signaling 5)
- UGCG (UDP-glucose ceramide glucosyltransferase)
- ZBTB7A (zinc finger and BTB domain containing 7A)
